GO term: vacuolar protein processing
Species: Rattus norvegicus
Database: Gene Ontology annotations
Description: Protein processing that takes place in the vacuole. Most protein processing in the vacuole represents proteolytic cleavage of precursors to form active enzymes.
Identifier: GO:0006624
Parent terms: is a protein processing
Aspect: biological process
Evidence codes: IBA biological aspect of ancestor

Genes annotated directly (1):
- Lgmn (legumain): involved in, IBA
